Organism: Gallus gallus
Source: Gene Ontology annotations
Aspect: biological process
Evidence codes: IBA biological aspect of ancestor; IEA electronic annotation

Genes annotated directly: involved in, IEA (12):
- CHMP5 (charged multivesicular body protein 5)
- CHMP4C (charged multivesicular body protein 4C)
- CHMP6 (charged multivesicular body protein 6)
- CHMP2B (charged multivesicular body protein 2B)
- NDFIP2 (Nedd4 family interacting protein 2)
- CHMP2A (charged multivesicular body protein 2A)
- CHMP4B (charged multivesicular body protein 4B)
- CHMP7 (charged multivesicular body protein 7)
- CHMP1B (charged multivesicular body protein 1B)
- CHMP3 (charged multivesicular body protein 3)
- CHMP1A (charged multivesicular body protein 1A)
- NDFIP1 (Nedd4 family interacting protein 1)

Genes annotated directly: involved in, IBA (6):
- CLEC16A (C-type lectin domain family 16 member A)
- ATP6V0D2 (ATPase H+ transporting V0 subunit d2)
- VPS51 (VPS51 subunit of GARP complex)
- VPS41 (VPS41 subunit of HOPS complex)
- CCZ1
- ATP6V0D1 (ATPase H+ transporting V0 subunit d1)

Further genes annotated to more specific terms (99):
SORT1, GGA3, VPS18, SLC17A9, A0A8V0YM68, AP3S1, LAPTM5, ARL8BL, RAB38, ARL8A, LAMP1, AP3M2, VPS53, MGRN1, PLEKHF1, RAB7B, VPS4A, SLC30A4, VPS37A, VPS33A, AP2M1, VTI1A, AP3M1, CLU, PTPN23,
SQSTM1, PINK1, SNF8, MVB12A, KIF13A, TGFBRAP1, VPS37B, ARL8B, A0A8V0ZVA9, ATP13A2, SLC45A1, BIN1, PCSK9, RAB7A, VPS54, VAMP7, VPS35, TRAK1, NEDD4, PARK2, HSPA8, HGSNAT, GAK, VTI1B, SORL1,
AP3S2, ZFYVE16, BECN1, SLC30A2, PIK3R4, GCC2, PLEKHF2, AP3D1, VPS36, EHD3, MON1A, VTA1, GNPTAB, TPCN2, ANKFY1, M6PR, AP1G1, HGS, HOOK1, CCDC91, RBSN, AP4M1, C9orf72, TMEM106B, VPS16,
NPC1, LAMP2, STBD1, UBXN6, FHIP1B, IGF2R, SNX16, LYST, DENND3, AKTIP, STAM, RILP, MFSD1, VPS37D, NBR1, AP1M1, VPS37C, SCARB2, VPS4B, DTX3L, HOOK3, EPG5, SLC30A3, VPS8

GO term: vacuolar transport
The directed movement of substances into, out of or within a vacuole.
Identifier: GO:0007034
Parent terms: is a intracellular transport
Child terms with annotated genes: protein targeting to vacuole (31); Golgi to vacuole transport (21); lysosomal transport (84); late endosome to vacuole transport (17)
